# chemical compound accumulation: abnormal (glycogen)

Organism: Saccharomyces cerevisiae S288C
Source: Saccharomyces Genome Database phenotype annotations

Genes whose perturbation gives this phenotype (3):
- QCR9 (ubiquinol--cytochrome-c reductase subunit 9): null, classical genetics, mutant accumulates elevated levels of glycogen during growth on glucose, but mobilizes glycogen more PMID:11021944
- PET309 (Pet309p): null, classical genetics, mutant accumulates elevated levels of glycogen during growth on glucose, but mobilizes glycogen more PMID:11021944
- HAP2 (transcription activator HAP2): null, classical genetics, mutant accumulates elevated levels of glycogen during growth on glucose, but mobilizes glycogen more PMID:11021944

Parent terms: is a chemical compound accumulation: abnormal
